GO term: hematopoietic progenitor cell differentiation
Species: Homo sapiens
Database: Gene Ontology annotations
Description: The process in which precursor cell type acquires the specialized features of a hematopoietic progenitor cell, a class of cell types including myeloid progenitor cells and lymphoid progenitor cells.
Identifier: GO:0002244
Synonyms: haematopoietic progenitor cell differentiation; haemopoietic progenitor cell differentiation; hemopoietic progenitor cell differentiation
Parent terms: is a cell differentiation; part of hemopoiesis
Child terms with annotated genes: myeloid progenitor cell differentiation (2); lymphoid progenitor cell differentiation (7); hematopoietic stem cell differentiation (10)
Aspect: biological process
Evidence codes: IBA biological aspect of ancestor; IDA direct assay; IEA electronic annotation; IEP expression pattern; IMP mutant phenotype; ISS sequence or structural similarity

Genes annotated directly (14):
- ATF2 (activating transcription factor 2): involved in, IEA
- BLOC1S2 (biogenesis of lysosomal organelles complex 1 subunit 2): involved in, IEA
- BMP4 (bone morphogenetic protein 4): involved in, IDA PMID:15451575
- FST (follistatin): involved in, IDA PMID:15451575
- FSTL3 (follistatin like 3): involved in, IDA PMID:15451575
- INHBA (inhibin subunit beta A): involved in, IDA PMID:15451575
- LYN (LYN proto-oncogene, Src family tyrosine kinase): involved in, IMP PMID:16467205
- MIXL1 (Mix paired-like homeobox): involved in, IEA; ISS
- PLEK (pleckstrin): involved in, IEP PMID:2768345
- PTPRC (protein tyrosine phosphatase receptor type C): involved in, IMP PMID:21911094
- SBDS (SBDS ribosome maturation factor): involved in, IMP PMID:19759903
- SFRP1 (secreted frizzled related protein 1): involved in, IDA PMID:19778523
- TGFB1 (transforming growth factor beta 1): involved in, IDA PMID:15451575
- TP53 (tumor protein p53): involved in, IMP PMID:30146126

Genes annotated directly: involved in, IBA (4):
TNFRSF13B, ARMC6, KIT, TMEM190

Further genes annotated to more specific terms (14):
- SPI1 (Spi-1 proto-oncogene)
- ACE (angiotensin I converting enzyme)
- SP7 (Sp7 transcription factor)
- MLLT3 (MLLT3 super elongation complex subunit)
- SOX4 (SRY-box transcription factor 4)
- MLF1 (myeloid leukemia factor 1)
- UFL1 (UFM1 specific ligase 1)
- FLT3 (fms related receptor tyrosine kinase 3)
- LMBR1L (limb development membrane protein 1 like)
- SHH (sonic hedgehog signaling molecule)
- HOXB4 (homeobox B4)
- LIG4 (DNA ligase 4)
- BATF (basic leucine zipper ATF-like transcription factor)
- MEOX1 (mesenchyme homeobox 1)
